# DNA damage checkpoint signaling

Organism: Candida dubliniensis CD36
Source: Gene Ontology annotations
Aspect: biological process
Evidence codes: IEA electronic annotation

A signal transduction process that contributes to a DNA damage checkpoint.

Genes annotated directly (1):
- DDC1 (Ddc1p): acts upstream of or within, IEA

Further genes annotated to more specific terms (14):
- BMH1 (14-3-3 family protein)
- CD36_60470 (uncharacterized protein)
- CD36_65610 (uncharacterized protein)
- CDC28 (cyclin-dependent serine/threonine-protein kinase)
- CDC45 (DNA replication initiation factor)
- CDC7 (serine/threonine protein kinase)
- GCN1 (Gcn1p)
- GCN2 (serine/threonine-protein kinase)
- HTA1 (Hta1p)
- MEC1 (protein kinase)
- MEC3 (Mec3p)
- MRE11 (MRX complex nuclease subunit)
- RAD53 (serine/threonine/tyrosine protein kinase)
- TEL1 (DNA-binding protein kinase)

Identifier: GO:0000077
Synonyms: DNA damage checkpoint; signal transduction involved in DNA damage checkpoint
Parent terms: is a DNA integrity checkpoint signaling; is a signal transduction in response to DNA damage
Child terms with annotated genes: mitotic DNA damage checkpoint signaling (14)
